Signature: Leukemia_Sasaki05_192genes
Species: Homo sapiens
Database: GeneSigDB
Description: Table 2. Highly expressed genes in ATL cells compared with normal CD4+ and CD4+CD45RO+ T cells Listed genes were selected by expression rate greater than 100 and more than 2-fold expression in ATL cells more than in CD4+ and CD4+CD45RO+ T cells with significant differences (P < .01). For all genes scored  the fold change was calculated by the mean expression value of ATL cells by those of CD4+ or CD4+CD45RO+ T cells. NA indicates not applicable. * Genes were already reported as genes with high expression in HTLV-1—infected T cells. † Genes were already reported as genes with high expression in ATL cells.
Tissue: Leukemia
Study organism: Human
Platform: affy_HG-U95A
Source paper: PMID 15471956, Table21

Genes (172):
TFAP2A, KIF14, TTK, WWTR1, PTPRM, PSMB2, IFI16, LDLRAD4, IFNAR2, RECQL, CAV1, MYL6B, NMI, CDK13, SELL, ACOT13, PMS1, MYCN, CD3D, TPX2, PTHLH, PPP1CA, CDKN3, ATP2C1, CEP164,
HPGDS, ARPC1B, SCCPDH, ARL6IP5, MSX1, DOK5, MYCBP, RPA1, GALK2, PLK1, MTX2, GLB1, KIF11, BATF, MAD2L1, PPID, CCNB2, TK1, PLD1, PPIB, AP3S1, IL2RA, FAS, MYB, ING1,
NEDD4, TUBB, UST, UTP25, UBE2C, AIM2, TRIB2, GSTZ1, PRDX4, KIF2C, ISG15, MKI67, PARP1, TRAPPC12, MYO1D, DST, PRDX1, H4C15, VBP1, FOXM1, TYMS, PARM1, JAK3, ZWINT, PAWR,
RLN2, ANXA6, ACOT8, PCNA, DLG3, ETS1, TMED3, ANXA2, POU4F1, GCHFR, TFDP1, GATD3, HMGB2, LPCAT4, PTTG1, NME1, CHMP2A, POLR2H, TFCP2, CADM1, ICMT, PARP3, DAAM1, VAMP5, NDUFAF1,
POLR2E, TMEM259, TFRC, ARNT2, SYT11, FST, CCNB1, BUB1B, TRIB1, RBBP4, ETFA, ATP6V1A, RGS13, FGFR1, HINT1, BOLA2, PDCD10, CEBPA, BARD1, CD99, ACYP1, TRAFD1, PPP1CC, MCM3, CENPF,
FZD6, IDH1, PDE8B, SRPK1, MRPS12, SLC25A46, ZNF80, MSC, RFC3, MED24, SORT1, STAT1, LSM2, ATP5F1A, SMARCA2, DHCR24, SGCE, SAP30, RASA1, CD47, CORO1A, FHL2, CDK11A, PCLAF, UBA52,
OAS2, RFC4, ATP1B1, ATP5MC3, PTPRJ, SP1, HDAC1, ATP8A1, HMGN4, NOMO1, PTPRN2, EMP1, TOP2A, DYNLL1, ISG20, EXTL2, IRF4, KCNN4, DLGAP5, CETN3, SSTR2, CCNA2
